Organism: Homo sapiens
Source: miEAA, NPInter mature

microRNAs (2):
hsa-miR-214-5p hsa-miR-670-5p

microRNA set: NONHSAG012652
